hepatorenal syndrome
Rattus norvegicus, Alliance of Genome Resources disease annotations

An acute kidney failure that is characterized by severe renal vasoconstriction.

Identifier: DOID:11823
Parent terms: is a syndrome; is a acute kidney failure; is a liver disease
Evidence codes: IEP expression pattern

Associated genes (2):
- Tlr4 (toll-like receptor 4): marker, IEP PMID:18093430
- Tnf (tumor necrosis factor): marker, IEP PMID:18093430
